# integrin alphaE-beta7 complex

Organism: Gallus gallus
Source: Gene Ontology annotations
Aspect: cellular component
Evidence codes: IEA electronic annotation

An integrin complex that comprises one alphaE subunit and one beta7 subunit.

Genes annotated directly (1):
- LOC107049666 (integrin beta-7-like): part of, IEA

Identifier: GO:0034691
Parent terms: is a integrin complex
